Organism: Mus musculus
Source: miEAA, miRWalk GO mature

microRNAs (10):
mmu-let-7b-5p, mmu-miR-15a-5p, mmu-miR-19b-3p, mmu-miR-29b-3p, mmu-miR-301b-3p, mmu-miR-340-5p, mmu-miR-34b-5p, mmu-miR-362-5p, mmu-miR-449a-5p, mmu-miR-483-3p

microRNA set: GO0008156 negative regulation of dna replication
